Hypoplastic frontal sinuses
Homo sapiens, Human Phenotype Ontology gene annotations

Underdevelopment of frontal sinus.

Identifier: HP:0002738
Synonyms: Decreased volume of frontal sinuses; Small frontal sinuses; Underdeveloped frontal sinuses
Parent terms: is a Aplasia/Hypoplasia of the frontal sinuses

Genes with this phenotype in their diseases (7):
- AGA (aspartylglucosaminidase): aspartylglucosaminuria (OMIM:208400)
- ALX3 (ALX homeobox 3): frontorhiny (OMIM:136760); Frontorhiny (ORPHA:391474, frequent)
- COL11A1 (collagen type XI alpha 1 chain): Marshall syndrome (ORPHA:560, frequent)
- FLNA (filamin A): Otopalatodigital syndrome type 1 (ORPHA:90650, frequent); Otopalatodigital syndrome type 2 (ORPHA:90652, frequent)
- RUNX2 (RUNX family transcription factor 2): cleidocranial dysplasia 1 (OMIM:119600)
- SFRP4 (secreted frizzled related protein 4): Pyle disease (OMIM:265900)
- TRIM37 (tripartite motif containing 37): mulibrey nanism (OMIM:253250)
